Organism: Caenorhabditis elegans
Source: Gene Ontology annotations
Aspect: biological process
Evidence codes: IMP mutant phenotype; ISS sequence or structural similarity

Genes annotated directly (3):
- rab-6.2 (Ras-related protein rab-6.2): involved in, IMP PMID:23792950
- cfap-20 (Cilia- and flagella-associated protein 20): involved in, ISS
- eat-17 (Rab GTPase-activating protein eat-17): involved in, IMP PMID:23792950

Further genes annotated to more specific terms (10):
- eat-2 (Neuronal acetylcholine receptor subunit eat-2)
- itr-1 (Inositol 1,4,5-trisphosphate receptor itr-1)
- inx-3 (Innexin-3)
- act-5 (Actin)
- nlr-1 (Neurexin like receptor 1)
- sam-4 (BLOC-1-related complex subunit 5)
- unc-104 (Kinesin-like protein unc-104)
- svh-1 (Serine protease svh-1)
- hlh-6 (Helix-loop-helix protein 6)
- zmp-2 (Matrix metalloproteinase-B)

GO term: positive regulation of feeding behavior
Any process that activates or increases the frequency, rate or extent of feeding behavior.
Identifier: GO:2000253
Synonyms: positive regulation of behavioral response to food; positive regulation of behavioural response to food; positive regulation of feeding behaviour
Parent terms: is a positive regulation of behavior; is a regulation of feeding behavior
Regulates: positively regulates feeding behavior
Child terms with annotated genes: positive regulation of eating behavior (10)
